Organism: Homo sapiens
Source: Enrichr library Rare Diseases AutoRIF Gene Lists
Set type: genes associated with a disease
Resource: https://amp.pharm.mssm.edu/geneshot/

Genes (9):
APP, BDNF, CA1, IRS1, NTRK2, PRKN, PSEN1, PSEN2, REN

Gene list: Alzheimer disease type 3
